Cell type: Epithelial cell, Undefined, Non-small Cell Lung Cancer
Species: Homo sapiens
Database: CellMarker 2.0
Cell Ontology: CL:0000066
Papers: ANGPTL4 Correlates with NSCLC Progression and Regulates Epithelial-Mesenchymal Transition via ERK Pathway. Lung 2016 (PMID 27166634) | Effects of RECQ1 helicase silencing on non-small cell lung cancer cells. Biomedicine & pharmacotherapy = Biomedecine & pharmacotherapie 2016 (PMID 27565844) | The Anoikis Effector Bit1 Inhibits EMT through Attenuation of TLE1-Mediated Repression of E-Cadherin in Lung Cancer Cells. PloS one 2016 (PMID 27655370)
Tissue: Undefined
Condition: Non-small Cell Lung Cancer

Marker genes (1):
- E-cadherin: experiment (PMID 27166634, 27565844, 27655370)
